Organism: Homo sapiens
Source: Enrichr library UK Biobank GWAS v1
Set type: genes mapped to variants associated with a trait
Resource: https://www.ukbiobank.ac.uk/tag/gwas/

Genes (66):
- ACSS3 (acyl-CoA synthetase short chain family member 3)
- CTBP2 (C-terminal binding protein 2)
- CENPC (centromere protein C)
- MLLT10 (MLLT10 histone lysine methyltransferase DOT1L cofactor)
- TCF4 (transcription factor 4)
- ADGRB2 (adhesion G protein-coupled receptor B2)
- FMR1 (fragile X messenger ribonucleoprotein 1)
- PRMT2IP (PRMT2 interacting protein)
- NPAS3 (neuronal PAS domain protein 3)
- UFL1 (UFM1 specific ligase 1)
- AHCY (adenosylhomocysteinase)
- TFAP2B (transcription factor AP-2 beta)
- DAXX (death domain associated protein)
- CDKAL1 (CDKAL1 threonylcarbamoyladenosine tRNA methylthiotransferase)
- TMTC2 (transmembrane O-mannosyltransferase targeting cadherins 2)
- WDR25 (WD repeat domain 25)
- MMS22L (MMS22 like, DNA repair protein)
- UBE2Z (ubiquitin conjugating enzyme E2 Z)
- MSL2 (MSL complex subunit 2)
- BDNF (brain derived neurotrophic factor)
- HCG27 (HLA complex group 27)
- SFMBT1 (Scm like with four mbt domains 1)
- H1-10 (H1.10 linker histone)
- ITGB6 (integrin subunit beta 6)
- LINC01118 (long independently transcribed non-coding RNA 1118)
- ARHGAP15 (Rho GTPase activating protein 15)
- H4C8 (H4 clustered histone 8)
- SLBP (stem-loop histone mRNA binding protein)
- NR4A2 (nuclear receptor subfamily 4 group A member 2)
- TSNARE1 (t-SNARE domain containing 1)
- NPC1 (NPC intracellular cholesterol transporter 1)
- SEL1L (SEL1L adaptor subunit of SYVN1 ubiquitin ligase)
- CELF1 (CUGBP Elav-like family member 1)
- SMARCC1 (SWI/SNF related BAF chromatin remodeling complex subunit C1)
- ILRUN (inflammation and lipid regulator with UBA-like and NBR1-like domains)
- KLHL32 (kelch like family member 32)
- STX1B (syntaxin 1B)
- JMJD1C (jumonji domain containing 1C)
- STAG1 (STAG1 cohesin complex component)
- UQCC1 (ubiquinol-cytochrome c reductase complex assembly factor 1)
- AUTS2 (activator of transcription and developmental regulator AUTS2)
- PPP1R3A (protein phosphatase 1 regulatory subunit 3A)
- NAA30 (N-alpha-acetyltransferase 30, NatC catalytic subunit)
- POU6F2 (POU class 6 homeobox 2)
- AKT3 (AKT serine/threonine kinase 3)
- IP6K1 (inositol hexakisphosphate kinase 1)
- IL12RB1 (interleukin 12 receptor subunit beta 1)
- FHL2 (four and a half LIM domains 2)
- DRD2 (dopamine receptor D2)
- KDM4B (lysine demethylase 4B)
- STK38L (serine/threonine kinase 38 like)
- ZEB2 (zinc finger E-box binding homeobox 2)
- TCP11 (t-complex 11)
- MED27 (mediator complex subunit 27)
- BTRC (beta-transducin repeat containing E3 ubiquitin protein ligase)
- POM121C (POM121 transmembrane nucleoporin C)
- SGF29 (SAGA complex associated factor 29)
- ANAPC4 (anaphase promoting complex subunit 4)
- HSD17B12 (hydroxysteroid 17-beta dehydrogenase 12)
- SMG5 (SMG5 nonsense mediated mRNA decay factor)
- FTO (FTO alpha-ketoglutarate dependent dioxygenase)
- SREBF1 (sterol regulatory element binding transcription factor 1)
- SLC39A8 (solute carrier family 39 member 8)
- BCL11A (BCL11 transcription factor A)
- PIBF1 (progesterone immunomodulatory binding factor 1)
- NYAP2 (neuronal tyrosine-phosphorylated phosphoinositide-3-kinase adaptor 2)

Gene set: Usual walking pace 924
